Transcription factor: AR (androgen receptor)
Species: Homo sapiens
Database: ChEA3 tissue library, other lower GI
Content: genes co-expressed with the factor in samples of this tissue

Co-expressed genes (300):
ANO4, PAMR1, SFRP1, PMEPA1, DPP6, LDB2, ALDH1A2, TLE4, PDS5B, TSHZ3, ADAMTS19, MOXD1, FOXL2, VSTM4, RUNX1T1, LRFN5, GPX8, SYTL4, HOXA10, AFF3, MEX3A, KAT6B, TPST1, PRICKLE1, ZNF618,
KIAA1210, SDK1, GDF11, ZNF704, GUCY1A2, PIK3R3, RPL9P16, SNCAIP, PRSS23, PHF21B, FAM162B, WNT2, ARHGAP10, RP1-127B20.4, LEF1, DAAM1, ECM1, AC005588.2, PRRX1, SDK2, PALLD, ESR1, GXYLT2, ATXN1, NEFM,
PRDM6, RP11-819M15.1, DSTYK, RP11-81B10.2, NR2F2, SLC2A11, RPGRIP1L, TCF4, HPSE2, RP11-350G24.2, WT1, FOXL2NB, EPHA5, EXOG, CRABP2, LAMA2, PPP2R2C, HHIPL1, AOPEP, NRP1, GTF2F2P1, MAGI2, CNOT4, HEMK2, NREP,
ZNF280C, CNTLN, CPQ, RSF1, SLC1A2, TSPAN5, SMARCE1, MICU3, ANKRD29, FJX1, BRF2, FKBP7, MYLIP, AL137164.1, CTC-447K7.1, NPR2, TRPS1, RP11-768G7.1, VWC2, ISLR, TEX10, ZSCAN23, GDF7, RP3-389A20.5, SEMA5A,
ARMC9, OSR2, ARSJ, STARD3NL, PCDHB16, TBX3, PLPP1, RP11-556G22.1, AC090625.1, SEMA3E, RP11-380G5.3, HOXD11, HCN1, FGF1, MAGED4B, USP9YP13, SYT1, TCEAL7, KHDC1, SSR3, HOXD10, AJAP1, CGNL1, OR52B6, CCDC144BP,
SLFN12, GYPC, NXN, TCEANC2, AC004945.1, USP46, KCNIP4, TWIST2, RP11-487E1.2, RNF144A, EFNB3, SPATA7, CNTN1, TUT4, RGS4, CACNA1D, MMP16, NDN, DZIP1, PRTFDC1, TCEAL8, EVA1B, ADAMTS9, CBLN1, EIF2AK4,
TXNRD3, ATP8A2, SLC5A3, RP11-317B17.4, SLC39A6, LANCL2, ZBTB20, ABI2, PRDX3P4, BEND6, PCDHB14, CDH11, TBL1X, ARL10, RP11-40B20.1, LONRF2, MAP7D3, HOXD3, NXNL2, OR7E2P, SIMC1, CACNA1G, SCUBE2, PLEKHA5, STK3,
PRICKLE2, SLFN5, FBLN7, LRP12, EBF1, CAP2, CMTM3, ECM2, FGD1, STRA6, ABCD2, LMO4, GLIPR1, SUPT16H, PAGE4, ZNF516, EDNRA, UBE2E2, EVC2, MARVELD1, CPZ, OSBPL1A, RTL5, ADRA2C, BLMH,
ALDH7A1, EXTL2, NRG2, RP11-712B9.6, SFRP4, FZD3, PTCH1, SALL1, PGR, RP11-467I20.4, QPCT, RP11-30B1.1, TMEM119, DDX3P2, TULP3, PTH1R, MED1, TP53BP1, HOXA11, TMEM132B, DHX57, FREM1, BBS4, ATRX, CCDC28B,
RIMBP3, TMEM215, SUPT20H, EPDR1, DHX29, CTB-51E13.1, OLFM1, PRR3, HYDIN2, AC109631.1, CFL1P1, FKBP14, FXN, ATP1B2, RAB34, COA1, PPHLN1, TMEM218, FAP, C1orf54, AL138479.3, AC121251.1, CTSK, TP53, PCDHGB9P,
TCF12, MAGEH1, PRKD1, MR1, SCN5A, ZNF532, HEYL, RP11-86K22.1, CCDC172, CTSC, XXBAC-B562F10.11, ZDHHC15, AC027612.6, HEATR6, ZNF346, NALF1, GAMT, TRDMT1, TRIM5, PAM, WFDC12, MMP11, ADAM12, ANXA5, WNT4,
USP13, DPYSL4, DTWD1, RPS29P2, GPX7, TRO, ARMCX5, TMSB15A, MTUS2, RP11-301M17.2, BTBD19, USP27X, FZD2, VPS13B, P3H3, GALNT17, USP17L2, METAP1D, GSTM5, TMSB15B, USP17L7, RORB, RPS29P22, PCDHB18P, CENPP
